Organism: Bos taurus
Source: Gene Ontology annotations
Aspect: biological process
Evidence codes: IBA biological aspect of ancestor; IDA direct assay; IEA electronic annotation; IMP mutant phenotype; ISS sequence or structural similarity

Genes annotated directly (11):
- CD14 (CD14 molecule): involved in, ISS
- CYRIB (CYFIP related Rac1 interactor B): involved in, ISS
- FADD (Fas associated via death domain): involved in, ISS; IEA
- HSPD1 (heat shock protein family D (Hsp60) member 1): involved in, IBA
- IL10 (interleukin 10): involved in, IMP PMID:11943322
- IL12A (interleukin 12A): involved in, IDA PMID:10438320
- IL12B (interleukin 12B): involved in, IDA PMID:10438320; IEA
- IL18 (interleukin 18): involved in, ISS; IEA
- IL18R1 (interleukin 18 receptor 1): involved in, IBA; IEA
- ISG15 (ISG15 ubiquitin like modifier): involved in, ISS; IEA
- ZP3 (zona pellucida glycoprotein 3): involved in, ISS

Genes annotated directly: involved in, IEA; ISS (4):
- F2RL1 (F2R like trypsin receptor 1)
- IL1B (interleukin 1 beta)
- PYCARD (PYD and CARD domain containing)
- TLR9 (toll like receptor 9)

Genes annotated directly: involved in, IEA (16):
- TLR8 (toll like receptor 8)
- WNT5A (Wnt family member 5A)
- SCRIB (scribble planar cell polarity protein)
- IL23R (interleukin 23 receptor)
- TLR3 (toll like receptor 3)
- TLR7 (toll like receptor 7)
- CD244 (CD244 molecule)
- CLEC7A (C-type lectin domain containing 7A)
- TICAM2 (TIR domain containing adaptor molecule 2)
- IL12RB1 (interleukin 12 receptor subunit beta 1)
- FZD5 (frizzled class receptor 5)
- TXK (TXK tyrosine kinase)
- IL12RB2 (interleukin 12 receptor subunit beta 2)
- CEBPG (CCAAT enhancer binding protein gamma)
- IL23A (interleukin 23 subunit alpha)
- CD276 (CD276 molecule)

GO term: positive regulation of type II interferon production
Any process that activates or increases the frequency, rate, or extent of interferon-gamma production. Interferon-gamma is also known as type II interferon.
Identifier: GO:0032729
Synonyms: positive regulation of interferon-gamma production; up regulation of interferon-gamma production; up-regulation of interferon-gamma production; upregulation of interferon-gamma production
Parent terms: is a positive regulation of cytokine production; is a regulation of type II interferon production
Regulates: positively regulates type II interferon production
